Organism: Caenorhabditis elegans
Source: WormEnrichr library GO Molecular Function AutoRIF Predicted zscore
Set type: genes predicted for the term from their co-expression with genes already linked to it

Genes (200):
lotr-1, hcp-1, pole-1, chl-1, Y53F4B.9, ima-1, pid-5, sumv-1, snpc-1.2, ess-2, ari-1.4, btf-1, smc-6, nemp-1, F52C6.3, herd-1, nos-1, C30G12.6, eri-1, isw-1, glh-3, cpb-3, F54E12.2, sin-3, aap-1,
pold-1, apc-1, hira-1, him-17, citk-2, duo-3, npp-6, C50F2.2, syp-5, cye-1, pid-4, ima-2, top-3A, ced-3, inx-22, T21B10.3, D1044.6, ufd-3, C32D5.10, orc-1, deps-1, xpf-1, spd-5, tdpt-1, duo-1,
H31G24.3, H04D03.2, athp-1, C50B6.3, wee-1.3, rrf-3, W03C9.2, brf-1, mut-7, R06C7.2, C08F8.3, K09D9.12, met-2, K09E3.7, samp-1, rcor-1, wdr-5.3, zwl-1, mex-1, hpo-40, icp-1, F23D12.2, polh-1, msh-2, T23H2.3,
cec-10, W06B4.1, K12D12.5, klc-1, msh-6, hcp-4, F55A11.4, rev-3, npp-9, R119.1, npp-15, K05C4.4, npp-14, zif-1, hrpk-2, mut-14, tim-1, ythc-2, C27F2.7, crml-1, coh-4, ztf-20, parp-1, T19B4.5, B0432.8,
smgl-2, snpc-4, rad-54.B, fbxa-206, F55A12.5, puf-8, mip-2, F56C9.6, ubxn-6, T26A5.2, sep-1, ntl-2.2, memi-1, F25G6.9, F26F2.7, hop-1, htp-3, ego-1, tcab-1, npp-10, nmy-2, hsr-9, C16A11.3, dgtr-1, pgap-1,
sun-1, memi-2, F46B6.5, rtel-1, rmh-1, F45F2.10, drp-1, xnd-1, bath-34, Y53C10A.1, C06A5.8, lex-1, ztf-1, cbd-1, sqv-5, klp-19, bath-12, npp-21, smc-4, gld-3, M116.5, K11H3.4, scc-1, polq-1, rga-3,
cku-70, F33E11.3, rnp-8, wago-1, nefr-1, bath-19, kca-1, rad-54.L, him-6, oops-1, nasp-2, cpg-1, Y43E12A.3, C09D4.4, K11H3.8, such-1, puf-11, dna-2, C17G10.1, T07C4.3, com-1, F33G12.3, hpr-17, tbc-2, Y48G1BL.5,
clk-2, egg-3, him-1, mre-11, heri-1, ifet-1, C27D9.1, C16C8.12, rod-1, ints-2, Y119C1A.1, F26G1.1, usip-1, T24D1.2, Y24F12A.1, C50E3.5, glp-1, memi-3, gln-5, zim-3, gla-3, mip-1, zyg-9, R11D1.1, hrde-1

Set: 5'-3' exonuclease activity (GO:0008409)
